Curated Gene Ontology annotations of one organism
Evidence codes: IDA direct assay; IMP mutant phenotype; ISS sequence or structural similarity

endosome to plasma membrane protein transport (biological process, GO:0099638)
- Rab7a (Ras-related protein Rab-7a): involved in, ISS

lipophagy (biological process, GO:0061724)
- Rab7a: involved in, ISS

phagosome acidification (biological process, GO:0090383)
- Rab7a: involved in, IMP PMID:22030555

phagosome maturation (biological process, GO:0090382)
- Rab7a: involved in, IMP PMID:22030555

cytoplasmic vesicle (cellular component, GO:0031410)
- Rab7a: located in, ISS

cytosol (cellular component, GO:0005829)
- Rab7a: located in, ISS

late endosome membrane (cellular component, GO:0031902)
- Rab7a: located in, ISS

lipid droplet (cellular component, GO:0005811)
- Rab7a: located in, ISS

lysosomal membrane (cellular component, GO:0005765)
- Rab7a: located in, ISS

microtubule (cellular component, GO:0005874)
- Rab7b (Ras-related protein Rab-7b): located in, IDA PMID:22030555

oral apparatus (cellular component, GO:0031912)
- Rab7b: located in, IDA PMID:22030555

phagocytic vesicle (cellular component, GO:0045335)
- Rab7a: located in, IDA PMID:22030555

phagocytic vesicle membrane (cellular component, GO:0030670)
- Rab7a: located in, IDA PMID:12799062

GTPase activity (molecular function, GO:0003924)
- Rab7a: enables, ISS

Organism: Paramecium octaurelia
